Organism: Xenopus laevis
Source: Gene Ontology annotations
Aspect: molecular function
Evidence codes: IEA electronic annotation

Genes annotated directly: enables, IEA (8):
sirt6.S, sirt4.L, sirt1.L, sirt7.L, sirt1.S, sirt5.L, sirt6.L, sirt5.S

GO term: NAD-dependent protein lysine deacetylase activity
Catalysis of the reaction: N(6)-acetyl-L-lysyl-[protein] + NAD+ + H2O = L-lysyl-[protein] + 2''-O-acetyl-ADP-D-ribose + nicotinamide. This reaction transfers an acetyl group from a protein to NAD, producing nicotinamide.
Identifier: GO:0034979
Synonyms: NAD(+)-dependent protein deacetylase
Parent terms: is a NAD-dependent protein lysine deacylase activity
Child terms with annotated genes: histone deacetylase activity, NAD-dependent (3)
